eye photoreceptor cell development
Rattus norvegicus, Gene Ontology annotations

Development of a photoreceptor, a sensory cell in the eye that reacts to the presence of light. They usually contain a pigment that undergoes a chemical change when light is absorbed, thus stimulating a nerve.

Identifier: GO:0042462
Parent terms: is a photoreceptor cell development; part of eye photoreceptor cell differentiation
Child terms with annotated genes: retinal rod cell development (14); retinal cone cell development (17)
Aspect: biological process
Evidence codes: IBA biological aspect of ancestor; IDA direct assay; IEA electronic annotation; ISO sequence orthology; ISS sequence or structural similarity; NAS non-traceable author statement

Genes annotated directly (12):
- Psen1 (presenilin 1): involved in, NAS PMID:12736250
- Gnat2 (G protein subunit alpha transducin 2): involved in, IEA
- Rpgr (retinitis pigmentosa GTPase regulator): acts upstream of or within, ISO | involved in, ISO
- Tulp1 (TUB like protein 1): involved in, ISO
- Th (tyrosine hydroxylase): involved in, ISO
- Olfm3 (olfactomedin 3): involved in, IDA PMID:12019210
- Ahi1 (Abelson helper integration site 1): involved in, ISO
- Dzank1 (double zinc ribbon and ankyrin repeat domains 1): acts upstream of or within, ISS | involved in, IBA
- Rorb (RAR-related orphan receptor B): involved in, ISS; ISO
- Crb2 (crumbs cell polarity complex component 2): involved in, IEA
- Gnat1 (G protein subunit alpha transducin 1): acts upstream of or within, ISO | involved in, IEA
- Rbp3 (retinol binding protein 3): involved in, NAS PMID:7916695

Genes annotated directly: acts upstream of or within, ISO (12):
Gngt1, Rpgrip1, Pdgfb, Prkci, Pax6, Crb1, Fscn2, Mfrp, Rdh13, Nr2e3, Vegfa, Prdm1

Shown not to apply (1):
- Gabrr2 (gamma-aminobutyric acid type A receptor subunit rho 2): acts upstream of or within, ISO

Further genes annotated to more specific terms (24):
Cabp4, Ccdc66, Hcn1, Alms1, Mir96, Rp1, Cnga3, Nrl, Mir183, Bbs4, Samd7, Pde6c, Mir124-2, Mir182, Cfh, Samd11, Ntrk2, Dio3, Bhlhe23, Mir124-3, Thy1, Trpm1, Mir124-1, Naglu
